Gene set: KNK 437
Species: Homo sapiens
Database: Harmonizome dataset CTD Gene-Chemical Interactions
Link: http://ctdbase.org/detail.go?type=chem&acc=C410027
Set type: chemical
Association: gene-chemical associations by manual literature curation
Measurement: association by literature curation

Genes (9):
- HSPA1A (heat shock protein family A (Hsp70) member 1A)
- APAF1 (apoptotic peptidase activating factor 1)
- PARP1 (poly(ADP-ribose) polymerase 1)
- HSF1 (heat shock transcription factor 1)
- PTTG1 (PTTG1 regulator of sister chromatid separation, securin)
- BUB1B (BUB1 mitotic checkpoint serine/threonine kinase B)
- DNAJB1 (DnaJ heat shock protein family (Hsp40) member B1)
- CASP9 (caspase 9)
- CASP3 (caspase 3)
